Organism: Homo sapiens
Source: Harmonizome dataset Reactome Pathways 2024
Set type: pathway
Association: protein-pathway associations from curated pathways
Measurement: association by literature curation

Genes (15):
- MIB2 (MIB E3 ubiquitin protein ligase 2)
- NEURL1B (neuralized E3 ubiquitin protein ligase 1B)
- JAG2 (jagged canonical Notch ligand 2)
- NEURL1 (neuralized E3 ubiquitin protein ligase 1)
- DLL1 (delta like canonical Notch ligand 1)
- ADAM17 (ADAM metallopeptidase domain 17)
- RPS27A (ribosomal protein S27a)
- MIB1 (MIB E3 ubiquitin protein ligase 1)
- NOTCH1 (notch receptor 1)
- DLL4 (delta like canonical Notch ligand 4)
- UBB (ubiquitin B)
- ADAM10 (ADAM metallopeptidase domain 10)
- JAG1 (jagged canonical Notch ligand 1)
- UBC (ubiquitin C)
- UBA52 (ubiquitin A-52 residue ribosomal protein fusion product 1)

Gene list: Signaling by NOTCH1 HD Domain Mutants in Cancer
Link: https://reactome.org/PathwayBrowser/#/R-HSA-2691230
